# PMC9223656-ijms-23-06454.nxml--Shared Down

Organism: Homo sapiens
Source: Enrichr library Rummagene signatures
Set type: gene sets mined from supplementary tables of open-access papers
Resource: https://rummagene.com/

Labelled down (19):
- UFD1 (ubiquitin recognition factor in ER associated degradation 1)
- SRP68 (signal recognition particle 68)
- MYO1B (myosin IB)
- LSM2 (LSM2 homolog, U6 small nuclear RNA and mRNA degradation associated)
- ADK (adenosine kinase)
- CLINT1 (clathrin interactor 1)
- TPR (translocated promoter region, nuclear basket protein)
- RSU1 (Ras suppressor protein 1)
- STUB1 (STIP1 homology and U-box containing protein 1)
- ALS2 (alsin Rho guanine nucleotide exchange factor ALS2)
- CTTNBP2NL (CTTNBP2 N-terminal like)
- ATP5PO (ATP synthase peripheral stalk subunit OSCP)
- COPB1 (coat protein complex I subunit beta 1)
- TIMP2 (TIMP metallopeptidase inhibitor 2)
- RPL15 (ribosomal protein L15)
- DDX3X (DEAD-box helicase 3 X-linked)
- DYNC1I2 (dynein cytoplasmic 1 intermediate chain 2)
- EIF2S1 (eukaryotic translation initiation factor 2 subunit alpha)
- DNAJA2 (DnaJ heat shock protein family (Hsp40) member A2)

Study: PMC9223656
